Organism: Homo sapiens
Source: Harmonizome dataset TargetScan Predicted Nonconserved microRNA Targets
Set type: microRNA
Association: target gene-microRNA associations predicted using nonconserved miRNA seed sequences
Measurement: association by computational motif search

Genes (415):
PIP4P2, CLEC2A, KLRF1, AGR3, CCDC186, RINL, GPR171, GNB5, SEPHS1, SMLR1, CCNL2, MMUT, WBP2NL, RNF32, PCDHB12, CYP7B1, GRM5, KLRC2, GUCY1A1, SLC6A15, SNAP23, SLC23A1, CXCL9, CYP3A43, ZNF684,
APC, KHNYN, THAP10, CSNK1G1, C17orf78, NPFFR2, PRUNE1, PAQR5, TMPRSS11BNL, DKK3, TWF1, CCDC180, KLHDC9, ATP4B, CLC, POLR2D, MYPN, ATG10, KDM5B, KLRC1, SLC25A24, RGS6, SH3YL1, FMO3, PTPRC,
NTN4, MBD4, TAGAP, DCP1A, RAB23, THTPA, SMAD7, ZNF155, DDX19B, NIPSNAP3A, CLTRN, SEPTIN6, VEZF1, PLA2G4E, ECHDC2, SNTN, DSEL, TOP3B, PRKG1, GPRC5A, DDX19A, ZNF626, KRT32, TSPAN1, VPS13C,
ACO1, CEMIP, XYLB, ORC4, OSER1, ARFGEF3, MCM9, TSPAN7, CLK2, NAT9, TYW3, MFF, TRMT9B, DIPK1B, MILR1, HAO1, FAM120C, RBM12B, NAP1L3, AGPAT5, FAAP20, PTCHD4, CDK1, ATP6V1C2, SMARCA5,
GABRR1, ATP2B2, CKAP2L, HOOK3, CLEC2B, CD22, DYNAP, ASPH, RHOU, ASB17, ZNF483, ZNF43, NLRP11, HNRNPLL, PTS, BIRC6, UFL1, RNGTT, ASCC3, CSTF2, SPTLC1, AARS2, CDK17, RPL36A, LYRM4,
GPNMB, KRTAP5-8, PWP2, NR4A2, EFEMP1, SELE, IPO11, ADPRHL1, SLC22A13, TRIM27, TRAM1, ERMP1, YAF2, MARCHF2, AFAP1, DTWD1, ZNF830, NFS1, PDE4DIP, PLEKHN1, KCNMB2, PTHLH, ACAA1, NET1, TRIM43B,
KCNJ2, ZNF831, C5orf24, IFNA2, ARMH3, PRG4, FLJ44635, DIP2A, WDR48, ADHFE1, CCDC62, MRPL11, BIN3, CHD2, TRIM43, MRPL16, IL1RAP, ALKBH3, EPHA3, NKTR, PLAGL1, CBLIF, RADX, KCNG3, PCGF3,
SYS1, ZNF277, AOPEP, ASPN, BKGD, CCDC39, DHRS12, BMPR1A, ARHGEF19, OR12D3, TMEM217, CD93, PER3, SHCBP1, RASA1, ENPP1, LRP2BP, MMP12, KAT6B, GON7, SASH1, ZNF607, MRPL43, ITGB8, SHOC2,
ZNHIT3, ZNF675, ZBTB14, UQCR10, CEP170, DDX55, CTAGE1, TSHR, VPS16, ANKRA2, KRT38, GPR18, LHFPL5, GSPT1, RAB7A, TMEM214, RAB32, SH3RF1, DTD2, FUS, HNRNPA3, LMO2, TMPRSS2, TNPO1, CCDC142,
TTLL5, PTTG1IP, MPV17L, WBP4, SIRPB1, CHL1, SIPA1L2, KMT5B, PGGT1B, PTPRO, ASB4, FGG, NOS2, CHTF8, AKR1D1, PRSS35, ARHGAP6, TMEM260, NPHP3, TRIB2, PPFIBP1, PHF23, TIMM23, ZNF74, TMPRSS11E,
PRLHR, CLEC6A, CLU, IQCH, SUZ12, ESR2, SEMA3A, PDIA4, HUS1, RAG1, ERCC6L2, HIVEP1, ZNF71, KCNMA1, TTYH3, STK32B, RNASE7, CYP4X1, ZNF75D, MXRA5, HSD17B3, CDC50A, FUT8, SLC25A34, CCDC167,
EPB41L3, ASB14, NPAS3, XRCC5, AKIRIN2, FYTTD1, ARFGEF1, EGFR, TBX3, STK17B, HSDL1, FBXO32, GOLGA7, GDA, PUS7, CYP4V2, PLEKHS1, MEP1A, ADRA1A, SEC61A2, FAM184B, PHIP, PBLD, PDS5A, STX17,
HYCC2, ERLIN1, EIF5AL1, MAGEE2, RPS6KB1, ZNF264, BAG5, C5AR1, TTC12, BLTP3A, RAB40C, ST6GALNAC3, SNX21, C18orf63, EPHA6, TMEM232, IMPACT, LSMEM1, KLHDC8A, DEXI, IL1R1, ASB5, HEY2, MTRNR2L7, PRKCI,
GPM6B, CDC23, TUSC1, WWC3, ICA1L, TIRAP, GPRIN3, SLC39A11, ZNF398, IGF2BP1, DGKE, SENP7, RNF213, SPAG9, GUCY2F, VPS45, CXCL8, GUCA2A, NUDT4, ISCA2, DZIP1L, SGPP1, LANCL1, ATOSA, PNPLA1,
LVRN, KREMEN1, ZNF721, MAP3K13, FAM3A, CYS1, KCNT2, PCDH17, RDH11, SYBU, TRAF3IP2, HELZ, VCPKMT, INSC, SLAMF7, ZNF460, OR13A1, ENY2, SULT1C2, VPS4B, ATP8B4, TNFSF15, ADD2, CNIH3, MARS2,
TGFBR2, ZKSCAN8P1, BTBD3, LPCAT2, CD80, HELLS, CDC7, H2BC5, FKBP5, DMTF1, CMPK1, CFAP184, DSN1, SEMA6D, MRPL30, ACOX1, FYCO1, CHMP5, PCYOX1, NPVF, DNAJB14, DNAJB3P, TXK, FN1, UBASH3A,
RNF146, NMUR2, LAMB4, TIMM8A, TBC1D14, WDR72, RNF150, CYP19A1, CIMIP6, LY6E, CTNND1, CSNK2A1, DBT, ZBTB24, EDAR

Set: hsa-miR-3647-5p
Link: http://www.targetscan.org/cgi-bin/targetscan/vert_70/targetscan.cgi?mirg=hsa-miR-3647-5p
